Transcription factor: KAT7 (lysine acetyltransferase 7)
Species: Homo sapiens
Database: ChEA3 tissue library, retina
Content: genes co-expressed with the factor in samples of this tissue

Co-expressed genes (300):
LCMT2 CALY PRRT1 C19orf81 MTATP6P1 ZNF385A CABP1 FAM120B GNG13 STXBP1 TRAC NR1D1 CDK5R2 RAB3A SAXO5 SNCB RTBDN PVALB SYN1 YPEL3 GP1BB MGST3 CX3CL1 PCSK1N AC006509.7
ASPDH CHCHD10 NAT16 OPN1MW2 MT3 TCEAL6 CNTNAP5 CFC1 ACHE SLC4A1 RDH8 FIMP1 CEND1 NRN1L RAB4B VAMP2 RASGRF1 GNAO1 SNAP91 CPLX1 BICRAL PCP4 LIN7B EIF4E1B CHRNA2
GNAZ TLCD3B RSPH1 RP11-154D6.2 ZFR2 HPCA NRTN SMIM29 ZNF467 ATP6V0A1 GABARAPL2 TMEM138 PCBP3 SLC17A7 TTLL5 SULT4A1 KCNC1 RP11-34H11.6 ROGDI CAMK2N2 ZDHHC19 ABCG4 FAM193A MAPK8IP2 SLC24A2
SMIM45 CDR1 RP11-624J6.2 CPNE6 CNRIP1 OR13J1 HCN1 ANKRD34A IQSEC1 ANKRD33 ARHGAP32 FEV VSNL1 SYN2 SEPTIN1 SPINK4 CFAP77 AKNA WNK2 RCAN2 FABP3 WIPF3 ATP5PF STX1B COBLL1
CLEC2L CIPC SLC45A1 VDAC1 RTP5 COX7A1 C1QL2 EYA1 NEFH HSPB6 SYT3 SLN TRAJ49 BEX5 AFF1 DRD2 SPACA9 DUSP8 CLIP3 RBM23 TSPAN7 F8A1 DRD4 INAFM1 ARHGAP44
SH3GL2 TMEM108 CDIP1 SPAG7 U2AF1L4 RP5-1121H13.1 DYM CACNG3 RAP1GAP RTN4RL1 IDI2 DTNBP1 MAP4K1 SYCE3 CAMTA1 RIMKLA MYL4 UNC5A UBE2QL1 CTD-2062F14.2 SCN1B RP11-554D14.4 SLC32A1 FAIM2 RERE
TUSC2 ADRB1 ESPN R3HDM2 PCP4L1 BRD3OS LRRC38 GRIN1 BCAN KCNJ3 DLGAP1 MAP7D2 COX17 NUP214 LGI3 GAREM1 APOO TCEAL2 HIRIP3 DPP6 TUNAR JMJD1C NEBL PWWP2A PLEKHB1
HIPK2 TPBGL RUNX1T1 DBP SGIP1 BSCL2 SLC6A1 CYGB CCDC136 SYNGR3 SPTB MT-ATP8 SLC25A44 DNAJC27 ASB8 RP11-358N4.3 TM2D1 PTPRN TTC39A BBOF1 SUSD4 AANAT SP2 ATP1B2 GABRG2
CKMT1A ACOT13 SLC25A4 ANK3 SIAH3 ABHD10 KCNIP2 PRMT8 GRINA MARCHF9 NRXN2 FAM222A IGSF21 RP11-291L22.9 PRKN RP11-195F19.5 TRNP1 WFDC2 TMCC2 CKMT1B GPR158 KAT5 INPP5J TAFA3 LLNLF-173C4.2
NOL4L C1QTNF4 OPN1SW ATP11A PABPC1L2B POU6F1 DNM1 MAK PDE6G IFI27L2 DHRS11 SNAP25 MAPDA NECAP1 AAK1 ZNF483 NPM1P40 RP11-481A20.4 NIM1K DHPS ATP6V0C KCNJ10 C2CD2 ATP6V0B EPB41L1
AMACR NCOA1 AC107982.4 HAPLN4 LGALS13 CLCNKA GRIN2C GOLGA2P1 COPS9 FLACC1 PACSIN1 GRM1 RNF157 SMAP2 SLC8A3 SCRT1 SSTR3 WBP2 TRAJ35 STK35 PTPRN2 DSCAML1 USP2 PHYHIP KCNG4
ARL3 BID RP11-96L14.7 LMLN PEBP4 MAP1LC3A DNAJC18 DOK5 CACNG2 PCLO HCST C11orf96 GUCA1C AGAP1 CPLX3 CABLES2 SLC24A3 GABRR1 SDR39U1 ARR3 PNMA6A KCNC2 PALM3 ZNF835 RIPOR1
